Compound: (-)-Isocorypalmine
Species: Homo sapiens
Database: Probes & Drugs

Targets (5):
- DRD4 (dopamine receptor D4): biochemical pActivity 7.11; cellular pActivity 7.11
- DRD3 (dopamine receptor D3): biochemical pActivity 7.43; cellular pActivity 7.43
- DRD2 (dopamine receptor D2): biochemical pActivity 7.38; cellular pActivity 7.21
- DRD5 (dopamine receptor D5): biochemical pActivity 8.02; cellular pActivity 8.02
- DRD1 (dopamine receptor D1): biochemical pActivity 8.26; cellular pActivity 8.28
